# neurilemmoma

Organism: Xenopus laevis
Source: Alliance of Genome Resources disease annotations
Evidence codes: IEA electronic annotation

A neuroma that is characterized as a benign nerve sheath tumor that is composed of Schwann cells.

Associated genes (14):
- six1.S (SIX homeobox 1 S homeolog): marker via orthology, IEA based on SIX1 (Hsa)
- atad5.L (ATPase family, AAA domain containing 5 L homeolog): marker via orthology, IEA based on ATAD5 (Hsa)
- lztr1.L (leucine zipper like post translational regulator 1 L homeolog): implicated via orthology, IEA based on LZTR1 (Hsa)
- serpine1.L (serpin peptidase inhibitor, clade E (nexin, plasminogen activator inhibitor type 1), member 1 L homeolog): marker via orthology, IEA based on SERPINE1 (Hsa)
- atad5.S (ATPase family, AAA domain containing 5 S homeolog): marker via orthology, IEA based on ATAD5 (Hsa)
- pecam1.S (platelet and endothelial cell adhesion molecule 1 S homeolog): marker via orthology, IEA based on PECAM1 (Hsa)
- serpine1.S (serpin peptidase inhibitor, clade E (nexin, plasminogen activator inhibitor type 1), member 1 S homeolog): marker via orthology, IEA based on SERPINE1 (Hsa)
- nf2.L (NF2, moesin-ezrin-radixin like (MERLIN) tumor suppressor L homeolog): implicated via orthology, IEA based on NF2 (Hsa)
- pecam1.L (platelet and endothelial cell adhesion molecule 1 L homeolog): marker via orthology, IEA based on PECAM1 (Hsa)
- kdr.L (kinase insert domain receptor L homeolog): marker via orthology, IEA based on KDR (Hsa)
- kdr.S (kinase insert domain receptor S homeolog): marker via orthology, IEA based on KDR (Hsa)
- lztr1.S (leucine zipper like post translational regulator 1 S homeolog): implicated via orthology, IEA based on LZTR1 (Hsa)
- six1.L (SIX homeobox 1 L homeolog): marker via orthology, IEA based on SIX1 (Hsa)
- nf2.S (NF2, moesin-ezrin-radixin like (MERLIN) tumor suppressor S homeolog): implicated via orthology, IEA based on NF2 (Hsa)

Further genes annotated to more specific terms (21):
cdkn1a.L, kdm4b.L, smarcb1.S, gdnf.L, cdkn1a.S, smarcb1.L, ercc2.L, cyp2k4.4.L, igf1.S, cav1.L, cav1.S, bdnf.S, vegfa.L, fgfr1.S, artn.L, artn.S, gdnf.S, vegfa.S, igf1.L, fgfr1.L, bdnf.L

Identifier: DOID:3192
Synonyms: benign neurilemmoma; MPNST; neurilemmomas; neurilemmosarcoma; neurilemoma; neurinoma
Parent terms: is a cell type benign neoplasm; is a neuroma
Child terms with annotated genes: acoustic neuroma (22); schwannomatosis (8); peripheral nerve schwannoma (1)
